Organism: Homo sapiens
Source: miEAA, NPInter mature

microRNAs (1):
- hsa-miR-149-3p

microRNA set: ZNHIT6
